Organism: Homo sapiens
Source: DSigDB
Evidence: Therapeutic Target Database

Inhibitor (4):
CTSB, CTSD, CTSL, REN

Compound: Pepstatin A
